immune system disease
Drosophila melanogaster, Alliance of Genome Resources disease annotations

A disease of anatomical entity that is located in the immune system.

Identifier: DOID:2914
Synonyms: diseases of immune system; Immune Disease; Immune Diseases; Immune Disorder; Immune Disorders; Immune System Diseases
Parent terms: is a disease of anatomical entity; is a Immune & Inflammatory Diseases
Child terms with annotated genes: hypersensitivity reaction disease (57); immune system cancer (234); graft-versus-host disease (7); hemolytic disease of the fetus (4); allergic disease (249); membranoproliferative glomerulonephritis (9); autoimmune disease (527); primary immunodeficiency disease (628); lymphatic system disease (429); Growth Hormone Insensitivity with Immune Dysregulation (1); Thrombocytopenic Purpura (3); Immunoproliferative Disorders (268)
Further genes annotated only to more specific terms: 970
Evidence codes: IEA electronic annotation

Associated genes (60):
- IKKbeta (I-kappaB kinase beta): marker via orthology, IEA based on Ikbkb (Rno)
- ChT (Choline transporter): marker via orthology, IEA based on Slc5a7 (Rno)
- CG32683 (uncharacterized protein): marker via orthology, IEA based on Arrb2 (Rno)
- Alr (Augmenter of liver regeneration): marker via orthology, IEA based on Gfer (Rno)
- GstT1 (Glutathione S transferase T1): implicated via orthology, IEA based on GSTT1 (Hsa)
- GstT4 (Glutathione S transferase T4): implicated via orthology, IEA based on GSTT1 (Hsa)
- put (punt): implicated via orthology, IEA based on ACVR2B (Hsa)
- Epac (Exchange protein directly activated by cAMP): implicated via orthology, IEA based on Rapgef3 (Rno)
- Myc (Myc): implicated via orthology, IEA based on Myc (Rno)
- mys (myospheroid): implicated via orthology, IEA based on ITGB3 (Hsa)
- CG7546 (uncharacterized protein): implicated via orthology, IEA based on BAG6 (Hsa)
- Dcp-1 (Death caspase-1): marker via orthology, IEA based on Casp3 (Rno)
- CG7497 (uncharacterized protein): implicated via orthology, IEA based on Tbxa2r (Rno)
- E(z) (Enhancer of zeste): implicated via orthology, IEA based on Ezh2 (Rno)
- GstT3 (Glutathione S transferase T3): implicated via orthology, IEA based on GSTT1 (Hsa)
- Pvr (PDGF- and VEGF-receptor related): implicated via orthology, IEA based on Pdgfrb (Rno)
- nub (nubbin): implicated, CEA (nub<1>) PMID:24010524
- Hsp60C (Heat shock protein 60C): marker via orthology, IEA based on Hspd1 (Rno)
- Hml (Hemolectin): marker via orthology, IEA based on Muc2 (Rno)
- Tl (Toll): marker via orthology, IEA based on TLR2 (Hsa), Tlr2 (Rno) | implicated via orthology, IEA based on TLR2 (Hsa)
- Nos (Nitric oxide synthase): marker via orthology, IEA based on Nos3 (Rno)
- Nepl12 (Neprilysin-like 12): implicated via orthology, IEA based on Ece1 (Rno)
- pll (pelle): implicated via orthology, IEA based on IRAK2 (Hsa)
- lectin-29Ca (lectin-29Ca): marker via orthology, IEA based on Klrk1 (Rno)
- nAChRalpha3 (nicotinic Acetylcholine Receptor alpha3): marker via orthology, IEA based on Chrna3 (Rno), Chrnb4 (Rno)
- cd (cardinal): implicated via orthology, IEA based on TPO (Hsa)
- Hsp60A (Heat shock protein 60A): marker via orthology, IEA based on Hspd1 (Rno)
- Hsp60B (Heat shock protein 60B): marker via orthology, IEA based on Hspd1 (Rno)
- Tehao (tehao): implicated via orthology, IEA based on TLR2 (Hsa) | marker via orthology, IEA based on TLR2 (Hsa), Tlr2 (Rno)
- dod (dodo): implicated via orthology, IEA based on Pin1 (Rno)
- Nep3 (Neprilysin 3): implicated via orthology, IEA based on Ece1 (Rno)
- Dif (Dorsal-related immunity factor): marker via orthology, IEA based on Rela (Rno) | implicated via orthology, IEA based on Relb (Rno)
- Nepl19 (Neprilysin-like 19): implicated via orthology, IEA based on Ece1 (Rno)
- Hsp60D (Heat shock protein 60D): marker via orthology, IEA based on Hspd1 (Rno)
- nAChRalpha2 (nicotinic Acetylcholine Receptor alpha2): marker via orthology, IEA based on Chrna3 (Rno)
- Arr2 (Arrestin 2): marker via orthology, IEA based on Arrb2 (Rno)
- Decay (Death executioner caspase related to Apopain/Yama): marker via orthology, IEA based on Casp3 (Rno)
- Prosbeta1 (Proteasome beta1 subunit): marker via orthology, IEA based on Psmb9 (Rno)
- Dhod (Dihydroorotate dehydrogenase): implicated via orthology, IEA based on Dhodh (Rno)
- Drice (Death related ICE-like caspase): marker via orthology, IEA based on Casp3 (Rno)
- Arr1 (Arrestin 1): marker via orthology, IEA based on Arrb2 (Rno)
- GstT2 (Glutathione S transferase T2): implicated via orthology, IEA based on GSTT1 (Hsa)
- lectin-21Cb (lectin-21Cb): marker via orthology, IEA based on Klrk1 (Rno)
- Traf-like (TNF-receptor-associated factor-like): marker via orthology, IEA based on Traf2 (Rno)
- Nepl15 (Neprilysin-like 15): implicated via orthology, IEA based on Ece1 (Rno)
- krz (kurtz): marker via orthology, IEA based on Arrb1 (Rno), Arrb2 (Rno)
- galectin (galectin): implicated via orthology, IEA based on Lgals9l1 (Rno)
- Nepl21 (Neprilysin-like 21): implicated via orthology, IEA based on Ece1 (Rno)
- nAChRalpha4 (nicotinic Acetylcholine Receptor alpha4): marker via orthology, IEA based on Chrna3 (Rno)
- Nepl7 (Neprilysin-like 7): implicated via orthology, IEA based on Ece1 (Rno)
- dl (dorsal): marker via orthology, IEA based on Rela (Rno)
- FoxP (Forkhead box P): marker via orthology, IEA based on FOXP3 (Hsa)
- nAChRbeta2 (nicotinic Acetylcholine Receptor beta2): marker via orthology, IEA based on Chrna3 (Rno)
- Ire1 (Inositol-requiring enzyme-1): marker via orthology, IEA based on Ern1 (Rno)
- ry (rosy): implicated via orthology, IEA based on Xdh (Rno)
- cact (cactus): marker via orthology, IEA based on Nfkbia (Rno)
- nAChRalpha1 (nicotinic Acetylcholine Receptor alpha1): marker via orthology, IEA based on Chrna3 (Rno)
- Got2 (Glutamate oxaloacetate transaminase 2): implicated via orthology, IEA based on Got2 (Rno)
- Toll-9 (Toll-9): marker via orthology, IEA based on TLR2 (Hsa), Tlr2 (Rno) | implicated via orthology, IEA based on TLR2 (Hsa)
- nAChRbeta1 (nicotinic Acetylcholine Receptor beta1): marker via orthology, IEA based on Chrnb4 (Rno)
